Organism: Drosophila melanogaster
Source: FlyEnrichr library GO Biological Process GeneRIF Predicted zscore
Set type: genes predicted for the term from their co-expression with genes already linked to it

Genes (23):
ADD1, Aps, Cbp80, chif, Chro, CoRest, Cp190, CtBP, drosha, egg, gro, hang, mbt, mnb, nito, polybromo, Prp40, Ptp69D, pzg, Set8, SuUR, Top2, Utx

Gene list: response to X-ray (GO:0010165)
